Salmonella enterica subsp. enterica serovar Muenchen: curated Gene Ontology annotations
Source: UniProt-GOA
Evidence codes: ISS sequence or structural similarity

plasma membrane (cellular component, GO:0005886)
- rfc (O-antigen polymerase): located in, ISS
